Organism: Homo sapiens
Source: Enrichr library SILAC Phosphoproteomics
Set type: proteins whose phosphorylation changes after a perturbation
Resource: http://amp.pharm.mssm.edu/lib/keacommandline.jsp

Genes (49):
ACBD6, ACLY, ARHGAP35, ATP1A3, BDH1, C9orf78, CBL, CD247, CD3D, CD3E, CD5, CD7, CD84, CDK1, CDK5, DRF1, EEF1A1, GDI2, GSK3B, HSPC091, ITK, ITSN2, KIAA07711, KIRREL1, LAT,
LNPEP, LPXN, MAPK1, MAPK3, MPZL1, MSL2, MTMR10, OGN, PAG, PARD3, PIK3CB, PLCG1, PLCG2, PRKCD, PRP4K, RCC2, SHC1, SLAMF6, SNRNP70, STK4, TSG101, TXNRD1, WAS, ZAP70

Gene set: down 2min cross-link ZAP-70 null vs reconstituted Jurkat (Human) [19605366]
Study: PMID:19605366
